ceramide 1-phosphate transfer activity
Drosophila melanogaster, Gene Ontology annotations

Removes a ceramide 1-phosphate from a membrane or a monolayer lipid particle, transports it through the aqueous phase while protected in a hydrophobic pocket, and brings it to an acceptor membrane or lipid particle.

Identifier: GO:1902388
Synonyms: ceramide 1-phosphate carrier activity
Parent terms: is a phospholipid transfer activity; is a ceramide transfer activity
Aspect: molecular function
Evidence codes: IBA biological aspect of ancestor

Genes annotated directly (2):
- CG30392 (uncharacterized protein): enables, IBA
- CG6299 (uncharacterized protein): enables, IBA
